Organism: Sus scrofa
Source: Gene Ontology annotations
Aspect: biological process
Evidence codes: IEA electronic annotation

Genes annotated directly (2):
- BAX (BCL2 associated X, apoptosis regulator): involved in, IEA
- IL6 (interleukin 6): involved in, IEA

GO term: positive regulation of apoptotic DNA fragmentation
Any process that activates or increases the frequency, rate or extent of apoptotic DNA fragmentation.
Identifier: GO:1902512
Synonyms: positive regulation of DNA catabolic process during apoptosis; positive regulation of DNA catabolism during apoptosis; positive regulation of DNA fragmentation involved in apoptotic nuclear change; positive regulation of endonucleolytic DNA catabolic process involved in apoptosis; up regulation of apoptotic DNA fragmentation; up regulation of DNA catabolic process during apoptosis
Parent terms: is a regulation of apoptotic DNA fragmentation; is a positive regulation of DNA catabolic process
Regulates: positively regulates apoptotic DNA fragmentation
